nucleocytoplasmic carrier activity
Xenopus tropicalis, Gene Ontology annotations

Binding to and carrying a cargo between the nucleus and the cytoplasm by moving along with the cargo. The cargo can be either a RNA or a protein.

Identifier: GO:0140142
Synonyms: nucleocytoplasmic importin/exportin activity
Parent terms: is a molecular carrier activity
Child terms with annotated genes: nuclear export signal receptor activity (9); nuclear import signal receptor activity (18)
Aspect: molecular function
Evidence codes: IBA biological aspect of ancestor; IEA electronic annotation

Genes annotated directly (2):
- brap (BRCA1 associated protein): enables, IEA
- nup58 (nucleoporin 58kDa): enables, IEA; IBA

Genes annotated directly: enables, IBA (13):
- nup153 (nucleoporin 153kDa)
- kpna3 (karyopherin alpha 3 (importin alpha 4))
- kpna2 (karyopherin alpha-2 subunit like)
- kpna7 (karyopherin alpha 7 (importin alpha 8))
- tnpo1 (transportin 1)
- kpnb1 (karyopherin (importin) beta 1)
- ipo5 (importin 5)
- kpna1 (karyopherin alpha 1)
- kpna4 (karyopherin alpha 4 (importin alpha 3))
- nup214 (nucleoporin 214)
- ipo4 (importin 4)
- nup98 (nucleoporin 98)
- tnpo2 (transportin 2)

Further genes annotated to more specific terms (17):
- exd3 (exonuclease 3'-5' domain containing 3)
- nup42 (nucleoporin 42)
- kpna6 (karyopherin alpha 6 (importin alpha 7))
- ipo8 (importin 8)
- hikeshi (heat shock protein nuclear import factor hikeshi)
- xpo1 (exportin 1)
- xpo7 (exportin 7)
- ipo11 (importin 11)
- xpo4 (exportin 4)
- ipo9 (importin 9)
- nutf2 (nuclear transport factor 2)
- xpo5.2 (exportin 5, gene 2)
- xpo5 (exportin 5)
- snupn (snurportin 1)
- xpo6 (exportin 6)
- LOC100486598 (exportin-5)
- ipo7 (importin 7)
